UUCCUCU
Mus musculus, miEAA, miRBase Seed family mature

microRNAs (2):
mmu-miR-5616-5p, mmu-miR-3059-5p
